Relations of Homo sapiens TMCO3 in curated interaction databases, through Pathway Commons

TMCO3 interacts with ADCK2 (IntAct/BioGRID) [PMID 28514442, 33961781]; AGPAT5 (IntAct/BioGRID) [PMID 28514442, 33961781]; ATG9A (IntAct/BioGRID) [PMID 28514442, 33961781]; ATP13A2 (IntAct/BioGRID) [PMID 28514442, 33961781]; ATP13A3 (IntAct/BioGRID) [PMID 28514442, 33961781]; BRI3BP (BioGRID) [PMID 33961781]; COG4 (IntAct/BioGRID) [PMID 28514442, 33961781]; CTSV (BioGRID) [PMID 33961781]; CUL4A (IntAct/BioGRID) [PMID 28514442, 33961781]; CUL4B (IntAct/BioGRID) [PMID 28514442, 33961781]; DCAF8 (IntAct/BioGRID) [PMID 28514442, 33961781]; DNAAF5 (IntAct/BioGRID) [PMID 28514442, 33961781]; DNAJA3 (BioGRID) [PMID 33961781]; DPH6 (IntAct/BioGRID) [PMID 28514442]; EGFR (IntAct/BioGRID) [PMID 20029029, 31980649]; ELAVL1 (BioGRID) [PMID 19322201]; FADS1 (IntAct/BioGRID) [PMID 28514442, 33961781]; FFAR1 (BioGRID) [PMID 33961781]; FNDC5 (IntAct/BioGRID) [PMID 28514442, 33961781]; FPR2 (BioGRID) [PMID 33961781]; GGCX (IntAct/BioGRID) [PMID 28514442, 33961781]; GLP1R (BioGRID) [PMID 26272612]; GUF1 (IntAct/BioGRID) [PMID 28514442, 33961781]; HEMK1 (IntAct/BioGRID) [PMID 28514442, 33961781]; HSPB1 (IntAct/BioGRID) [PMID 25277244].
TMCO3 interacts with IFT57 (IntAct/BioGRID) [PMID 28514442, 33961781]; KPRP (BioGRID) [PMID 33961781]; LAMB3 (BioGRID) [PMID 33961781]; METTL13 (IntAct/BioGRID) [PMID 28514442]; NIPAL1 (BioGRID) [PMID 33961781]; PIGQ (IntAct/BioGRID) [PMID 28514442, 33961781]; POTEF (IntAct/BioGRID) [PMID 28514442, 33961781]; PSME2 (IntAct/BioGRID) [PMID 28514442, 33961781]; PXMP2 (IntAct/BioGRID) [PMID 28514442, 33961781]; SDR9C7 (BioGRID) [PMID 33961781]; SERPINA12 (BioGRID) [PMID 33961781]; SLC25A17 (IntAct/BioGRID) [PMID 28514442, 33961781]; SLC25A6 (IntAct/BioGRID) [PMID 28514442]; SLC26A6 (IntAct/BioGRID) [PMID 28514442]; SQLE (IntAct/BioGRID) [PMID 28514442, 33961781]; SREBF2 (IntAct/BioGRID) [PMID 28514442, 33961781]; STX17 (IntAct/BioGRID) [PMID 28514442, 33961781]; TAP2 (IntAct/BioGRID) [PMID 28514442, 33961781]; TGOLN2 (BioGRID) [PMID 35696571]; TMBIM6 (IntAct/BioGRID) [PMID 28514442]; TMEM259 (IntAct/BioGRID) [PMID 28514442]; TPST2 (BioGRID) [PMID 33961781]; TRIM25 (BioGRID) [PMID 29117863]; TSHR (IntAct/BioGRID) [PMID 28298427]; TSPAN8 (BioGRID) [PMID 33961781].
TMCO3 interacts with TUBA4A (IntAct/BioGRID) [PMID 28514442]; TUBB3 (IntAct/BioGRID) [PMID 28514442]; TUBB8 (IntAct/BioGRID) [PMID 28514442, 33961781]; TYK2 (IntAct/BioGRID) [PMID 28514442, 33961781].